Organism: Sus scrofa
Source: TISSUES (Jensen lab), experiments channel; confidence from 1 to 5 (part 3 of 3)
Aspect: BrendaTissueOBO

Genes annotated directly: confidence 1, Array, continued:
MRPL38, MRPL39, MRPL45, MRPL47, MRPL48, MRPL49, MRPL52, MRPL53, MRPS10, MRPS15, MRPS18A, MRPS21, MRPS22, MRPS24, MRPS26, MRPS6, MRRF, MRTFA, MRTFB, MSH4, MSH5, MSI2, MSL2, MSMO1, MSRB3,
MST1R, MTA3, MTARC1, MTARC2, MTCH1, MTDH, MTF1, MTFR1L, MTHFD1, MTHFD2L, MTHFR, MTHFSD, MTMR1, MTMR10, MTMR2, MTMR3, MTMR7, MTMR9, MTO1, MTR, MTSS1, MTSS2, MTUS1, MUC20, MUC4,
MX1, MXD1, MXD4, MXI1, MYADM, MYBL1, MYBL2, MYBPC1, MYBPC2, MYBPH, MYBPHL, MYCBP2, MYCT1, MYEF2, MYH8, MYL11, MYLIP, MYLK, MYLK4, MYNN, MYO10, MYO18B, MYO1E, MYO5A, MYO6,
MYO9A, MYOC, MYOM2, MYOZ1, MYOZ3, MYRIP, MYSM1, N4BP1, NAA10, NAA15, NAA25, NAA35, NAA50, NAA60, NAAA, NAALADL2, NAB2, NABP1, NABP2, NAGK, NAMPT, NANOG, NAP1L1, NAPA, NAPB,
NAPG, NARS1, NASP, NAV1, NAV3, NAXE, NBEAL1, NBEAL2, NBL1, NBN, NCAM1, NCAPG2, NCBP1, NCBP3, NCCRP1, NCEH1, NCK1, NCK2, NCKAP1, NCKAP5L, NCL, NCOA2, NCOA3, NCOA4, NCOA5,
NCOR2, NCS1, NCSTN, ND6, NDEL1, NDFIP1, NDFIP2, NDRG1, NDST2, NDUFA3, NDUFA8, NDUFA9, NDUFAB1, NDUFB2, NDUFS2, NDUFS7, NECTIN3, NEDD1, NEDD4L, NEDD9, NEFL, NEGR1, NEK4, NEK7, NEK9,
NELFE, NEMF, NEMP2, NES, NEURL1, NEUROD1, NFASC, NFATC2, NFKB1, NFKBIA, NFKBIL1, NFKBIZ, NFS1, NFXL1, NFYB, NFYC, NGEF, NGLY1, NHEJ1, NHERF2, NHLRC2, NHS, NHSL1, NIBAN2, NID2,
NIF3L1, NIFK, NIM1K, NIPAL1, NIPAL3, NIPBL, NIPSNAP1, NIPSNAP3A, NKAPD1, NKD1, NKG7, NKRF, NKTR, NLK, NLRC5, NLRP12, NMD3, NME4, NME7, NMNAT2, NMT1, NNAT, NNT, NOL11, NOL12,
NOL3, NOL4L, NOM1, NONO, NOP10, NOP53, NOP58, NOTCH4, NOVA1, NOVA2, NOX4, NPAS2, NPC1, NPC2, NPEPL1, NPEPPS, NPR1, NPR2, NPRL3, NPW, NQO1, NQO2, NR1D2, NR1I2, NR2C2,
NR2F1, NR3C1, NR4A1, NR4A3, NRARP, NRBP1, NRDC, NREP, NRF1, NRG3, NRM, NRROS, NRSN2, NRXN2, NSDHL, NSF, NSFL1C, NT5C, NT5C2, NT5DC1, NT5DC2, NT5E, NTAN1, NTAQ1, NTM,
NTN1, NTN5, NTNG1, NTNG2, NTRK3, NUAK1, NUBP1, NUCB1, NUDCD1, NUDT21, NUMA1, NUP153, NUP155, NUP210, NUP214, NUP50, NUP62, NUP85, NUP98, NUS1, NUTF2, NXF1, NXN, NXT2, OAF,
OAS1, OAT, OCRL, OFD1, OGDH, OGFOD1, OGFRL1, OGT, OLFM1, OLFML2A, OLFML2B, OLFML3, OPHN1, OPN1SW, OPTN, OR13G1, OR51E2, OR51F2, OR6V1, ORAI3, ORC4, ORMDL1, ORMDL2, ORMDL3, OSBP2,
OSBPL1A, OSBPL3, OSBPL6, OSCAR, OSMR, OSTC, OSTF1, OSTM1, OTUD4, OXCT1, OXR1, OXSR1, P2RX2, P2RX5, P2RY1, P2RY12, P3H1, P3H2, P4HA1, P4HA3, PA2G4, PABPC1L, PABPC4, PABPN1L, PACSIN1,
PACSIN2, PAEP, PAF1, PAFAH1B1, PAFAH1B2, PAFAH2, PAK1, PAK6, PALMD, PAN2, PAN3, PANK2, PANK3, PANK4, PAPOLA, PAPPA, PAPSS2, PAQR6, PAQR9, PARD3B, PARG, PARK7, PARL, PARN, PARP1,
PARP14, PARP16, PARP2, PARP4, PARP8, PARVA, PATZ1, PAX2, PAXBP1, PCBD1, PCCA, PCCB, PCDH15, PCDH17, PCDH19, PCDH7, PCF11, PCGF2, PCIF1, PCLO, PCM1, PCNA, PCNX1, PCNX4, PCP4L1,
PCSK1N, PCSK5, PCSK7, PCYOX1, PCYT1A, PDCD11, PDCD1LG2, PDCD4, PDCD5, PDCL, PDCL3, PDE1A, PDE1C, PDE3A, PDE4B, PDE5A, PDE6D, PDE6G, PDE7B, PDE8A, PDE9A, PDGFC, PDGFD, PDGFRA, PDGFRL,
PDIA4, PDIA6, PDK1, PDK2, PDK3, PDLIM3, PDLIM5, PDP1, PDPK1, PDPN, PDPR, PDS5B, PDSS2, PDXK, PDZD8, PDZRN4, PEA15, PEAK1, PEBP1, PEBP4, PECAM1, PECR, PEDS1, PEG3, PELI2,
PEMT, PEPD, PER1, PERM1, PES1, PEX1, PEX11A, PEX19, PEX5, PFAS, PFKFB3, PFKL, PFKP, PFN1, PGAM1, PGAP1, PGD, PGLYRP1, PGM2L1, PGP, PGRMC1, PGS1, PHACTR2, PHACTR3, PHB1,
PHB2, PHC3, PHETA2, PHEX, PHF11, PHF12, PHF19, PHF2, PHGDH, PHKA1, PHKA2, PHLDA1, PHLPP1, PHRF1, PHTF2, PHYHIPL, PI4K2A, PI4KB, PIAS3, PIGA, PIGB, PIGC, PIGN, PIGO, PIGP,
PIGT, PIGU, PIH1D1, PIK3AP1, PIK3C2B, PIK3IP1, PIK3R5, PINX1, PIP4K2A, PIP4K2B, PIP4P1, PIP4P2, PIP5K1A, PIP5KL1, PIR, PISD, PITPNA, PITPNB, PITX2, PJA1, PJA2, PKD2, PKIA, PKN2, PKP4,
PLA2G2C, PLA2G3, PLA2G7, PLA2R1, PLAC9, PLAGL1, PLAT, PLBD2, PLCB1, PLCD4, PLCE1, PLCH1, PLD5, PLEC, PLEKHA1, PLEKHA3, PLEKHA5, PLEKHA6, PLEKHA8, PLEKHB2, PLEKHF1, PLEKHG2, PLEKHH2, PLEKHM1, PLEKHM3,
PLEKHO1, PLIN1, PLK2, PLK4, PLOD1, PLOD2, PLOD3, PLP1, PLPBP, PLPP2, PLPP4, PLPP5, PLPPR4, PLSCR4, PLXNA1, PLXNA4, PLXNB3, PLXNC1, PM20D1, PMM1, PMPCB, PNOC, PNP, PNPLA2, POC1B,
PODXL, POFUT4, POGK, POGZ, POLD3, POLH, POLR1D, POLR2A, POLR2B, POLR2C, POLR2G, POLR2M, POLR3A, POLR3D, POLR3K, POM121C, PON1, PON2, POP7, POPDC2, POPDC3, POSTN, POT1, POU6F1, PPARD,
PPARG, PPCS, PPFIBP1, PPHLN1, PPIF, PPIG, PPIL2, PPIL3, PPIL4, PPIP5K1, PPM1A, PPM1F, PPM1L, PPP1R12B, PPP1R12C, PPP1R15A, PPP1R15B, PPP1R3C, PPP1R7, PPP1R9A, PPP2CB, PPP2R1B, PPP2R2A, PPP2R5C, PPP4R2,
PPP4R3A, PPP6C, PPWD1, PRAP1, PRCC, PRDM1, PRDM4, PRDX3, PRELID3B, PREP, PREPL, PREX1, PRKAA1, PRKAG1, PRKAG3, PRKAR1A, PRKAR2B, PRKCA, PRKCE, PRKCH, PRKCI, PRKCQ, PRKD1, PRKD3, PRKG1,
PRM1, PRMT1, PRMT2, PRMT5, PROCR, PROM1, PRORP, PRP4K, PRPF3, PRPF40A, PRPF6, PRPS1, PRR13, PRR14L, PRR30, PRRG1, PRRT1, PRRT3, PRSS23, PRTFDC1, PRUNE1, PRUNE2, PSAT1, PSEN1, PSIP1,
PSKH1, PSMA4, PSMB1, PSMB3, PSMC1, PSMC5, PSMD1, PSMD10, PSMD11, PSMD12, PSMD3, PSMD7, PSME1, PSME2, PSME3, PSME4, PSMF1, PSPC1, PTAR1, PTBP2, PTBP3, PTCH1, PTEN, PTGER3, PTGES,
PTGES2, PTGFRN, PTGIS, PTOV1, PTPN1, PTPN11, PTPN12, PTPN14, PTPN21, PTPN4, PTPN9, PTPRA, PTPRB, PTPRC, PTPRD, PTPRE, PTPRG, PTPRK, PTRH1, PTTG1IP, PUF60, PUM1, PUM2, PUM3, PUS1,
PUS10, PWWP3B, PXMP4, PYGB, PYGL, PYGO1, PYURF, QDPR, QPRT, QRICH1, QSOX1, QTMAN, R3HDM1, RAB11A, RAB11FIP2, RAB14, RAB15, RAB18, RAB1A, RAB22A, RAB23, RAB27A, RAB27B, RAB2A, RAB30,
RAB31, RAB36, RAB3GAP1, RAB3GAP2, RAB40B, RAB6A, RAB8B, RAB9A, RABAC1, RABEP1, RABGEF1, RABIF, RAC2, RACK1, RAD21, RAD54B, RADIL, RAE1, RAI14, RALB, RALBP1, RALGDS, RALY, RAMP2, RAN,
RANBP1, RANBP10, RANBP9, RANGAP1, RAP1GAP2, RAPGEF1, RAPGEF2, RAPGEF4, RAPH1, RARRES2, RASAL2, RASGEF1A, RASGRP1, RASIP1, RASL11B, RASSF8, RB1, RBAK, RBBP5, RBBP6, RBBP7, RBCK1, RBFOX1, RBL1, RBL2,
RBM10, RBM15, RBM24, RBM26, RBM47, RBM48, RBM5, RBM6, RBM8A, RBMS1, RBMS2, RBP1, RBP3, RBPJ, RBPMS, RBPMS2, RBSN, RC3H1, RC3H2, RCAN1, RCAN2, RCC2, RCN2, RCOR1, RCOR3,
RCSD1, RDH11, RDH12, RECK, RECQL5, REEP6, RELCH, RELT, REPS1, REPS2, RER1, RERE, RERG, REST, RET, RETREG1, RETREG2, RETREG3, RETSAT, REV3L, REXO2, RFC2, RFC3, RFLNA, RFLNB,
RFX1, RFX3, RGL1, RGL2, RGMA, RGPD4, RGS1, RGS16, RGS2, RGS4, RGS6, RHEB, RHNO1, RHOA, RHOB, RHOBTB1, RHOH, RHOJ, RHOQ, RHOT1, RHPN2, RIC1, RIC3, RIC8B, RICTOR,
RIDA, RIF1, RIGI, RILPL1, RIMS1, RIMS2, RIN3, RING1, RIOK3, RIPOR1, RIT1, RLBP1, RLIM, RMDN1, RMI2, RMND5A, RNASEH2B, RNASEK, RNASET2, RND3, RNF103, RNF11, RNF111, RNF115, RNF139,
RNF144A, RNF144B, RNF145, RNF146, RNF149, RNF150, RNF152, RNF170, RNF181, RNF19A, RNF2, RNF217, RNF224, RNF41, RNF44, RNFT2, RNGTT, RNPS1, ROBO1, ROCK1, ROCK2, ROMO1, ROR1, RORA, RORB,
RP1, RP1L1, RPA3, RPAP2, RPE, RPL10A, RPL13A, RPL14, RPL21, RPL24, RPL32, RPL39, RPL7, RPLP1, RPP21, RPP25L, RPP38, RPP40, RPRD1B, RPS11, RPS18, RPS2, RPS25, RPS27, RPS6KA3,
RPS6KA5, RPS6KB1, RPS6KC1, RPS7, RPS8, RRAS, RRH, RRP15, RRP1B, RSC1A1, RSF1, RSL1D1, RSPO3, RSPRY1, RSRC2, RTCB, RTF1, RTL1, RTL6, RTN4R, RTN4RL1, RTTN, RUFY2, RUFY3, RUNX1T1,
RUNX3, RUSC2, RUVBL1, RWDD2A, RXRB, RYBP, RYK, RYR2, S100A6, S100A8, S100A9, S1PR3, SACK1A, SACM1L, SALL2, SAMD4B, SAMD8, SAP130, SAP18, SAP30BP, SAR1A, SARAF, SARM1, SARS1, SAV1,
SBDS, SBNO1, SBNO2, SC5D, SCAF11, SCAF4, SCAF8, SCAI, SCAMP2, SCAMP3, SCAMP5, SCAPER, SCARA3, SCART1, SCFD1, SCFD2, SCG2, SCLY, SCMH1, SCML1, SCN1B, SCN4A, SCN8A, SCNN1A, SCPEP1,
SCRN1, SCRN2, SCRN3, SCYL2, SDC1, SDC3, SDE2, SDF2, SDF4, SDK1, SEC11A, SEC14L1, SEC22C, SEC23A, SEC23B, SEC23IP, SEC24B, SEC24C, SEC24D, SEC61A1, SEC61A2, SEC62, SEC63, SECISBP2L, SELENBP1,
SELENOM, SELENON, SELL, SELP, SEM1, SEMA3A, SEMA3B, SEMA3D, SEMA4D, SEMA6D, SEMA7A, SENP1, SENP3, SENP5, SEPTIN11, SEPTIN2, SEPTIN5, SEPTIN7, SERBP1, SERINC3, SERP1, SERPINB1, SERPINB5, SERPINB9, SERPINE1,
SERPINE2, SERTAD2, SERTAD3, SESN1, SESN3, SESTD1, SET, SETD2, SETD3, SETD5, SETD7, SETX, SF3A3, SF3B3, SF3B4, SFMBT2, SFRP1, SFRP5, SFT2D1, SFXN3, SFXN4, SFXN5, SGCA, SGCD, SGIP1,
SGMS1, SGPL1, SGPP1, SGSH, SGSM1, SH2B3, SH3BGRL, SH3BGRL2, SH3BP2, SH3D19, SH3GL2, SH3GLB1, SH3KBP1, SH3PXD2A, SH3PXD2B, SH3RF1, SH3YL1, SHANK1, SHC1, SHISA5, SHISA9, SHOC2, SHQ1, SHTN1, SIAE,
SIDT2, SIGIRR, SIKE1, SIN3A, SIPA1L1, SIX2, SKA2, SKIC2, SKIC8, SKP2, SLA-DQB1, SLA2, SLC10A3, SLC10A7, SLC11A1, SLC12A6, SLC13A3, SLC16A1, SLC16A12, SLC16A5, SLC16A6, SLC18A2, SLC19A1, SLC1A3, SLC22A3,
SLC24A1, SLC24A2, SLC24A5, SLC25A1, SLC25A11, SLC25A12, SLC25A17, SLC25A26, SLC25A27, SLC25A28, SLC25A29, SLC25A36, SLC25A38, SLC25A43, SLC25A44, SLC26A1, SLC26A7, SLC29A3, SLC2A10, SLC2A12, SLC2A4, SLC2A8, SLC30A1, SLC30A3, SLC30A5,
SLC30A6, SLC30A7, SLC30A9, SLC33A2, SLC35A5, SLC35B1, SLC35B4, SLC35E3, SLC36A1, SLC37A4, SLC38A11, SLC38A12, SLC38A5, SLC38A6, SLC38A9, SLC39A1, SLC39A14, SLC39A7, SLC39A9, SLC41A1, SLC41A3, SLC43A2, SLC44A1, SLC44A4, SLC45A2,
SLC49A4, SLC4A3, SLC4A7, SLC50A1, SLC5A8, SLC5A9, SLC60A1, SLC61A1, SLC66A2, SLC6A1, SLC6A17, SLC71A1, SLC7A10, SLC7A7, SLC7A9, SLC8A1, SLC8A2, SLC8A3, SLC8B1, SLC9A1, SLC9A6, SLC9A8, SLC9A9, SLCO1A2, SLCO1C1,
SLCO2A1, SLCO3A1, SLCO5A1, SLIRP, SLIT2, SLIT3, SLITRK2, SLMAP, SMAD2, SMAD3, SMAD6, SMAD9, SMAP1, SMAP2, SMARCA1, SMARCA2, SMARCAD1, SMARCAL1, SMARCB1, SMARCC1, SMARCC2, SMARCD1, SMC3, SMCP, SMG7,
SMIM15, SMNDC1, SMO, SMPD4, SMPX, SMTN, SMU1, SMYD2, SNAI2, SNAP23, SNAP25, SNAP91, SNAPC1, SNAPC3, SND1, SNORC, SNRK, SNRNP200, SNRNP40, SNRPA, SNTB2, SNW1, SNX1, SNX13, SNX17,
SNX19, SNX27, SNX29, SNX3, SNX30, SNX5, SNX7, SNX9, SOBP, SOCS3, SOCS5, SOD3, SORBS1, SORCS1, SORCS2, SORL1, SOS1, SOS2, SOSTDC1, SOX17, SOX9, SP1, SP110, SP2, SP3,
SP4, SPAG1, SPAG16, SPAG9, SPAST, SPATS2, SPATS2L, SPCS3, SPECC1L, SPG11, SPG7, SPHK1, SPI1, SPINT2, SPNS2, SPO11, SPOCK2, SPOCK3, SPON1, SPOP, SPOPL, SPPL3, SPRED1, SPRED2, SPRY1,
SPTAN1, SPTLC2, SQLE, SQOR, SRBD1, SRC, SRCAP, SREBF2, SREK1IP1, SRGAP2, SRGN, SRL, SRP72, SRP9, SRPK1, SRPRB, SRRT, SRSF1, SRSF10, SRSF11, SRSF2, SRSF3, SRSF4, SRSF5, SRSF6,
SRSF7, SRSF9, SS18, SS18L2, SSB, SSBP1, SSBP4, ssc-miR-1249, ssc-miR-139-5p, ssc-miR-199b-5p, ssc-miR-30a-5p, ssc-miR-365-3p, ssc-miR-455-3p, ssc-miR-769-3p, SSH1, SSH3, SSPN, SSR1, SSR3, SST, SSTR5, ST13, ST3GAL2, ST3GAL3, ST3GAL5,
ST6GAL1, ST6GALNAC2, ST7, ST7L, STAB1, STAC3, STAG1, STAG2, STAM, STAM2, STARD3, STARD7, STAT1, STAT2, STAT5A, STAT5B, STAU1, STBD1, STC1, STK17A, STK17B, STK3, STK35, STK36, STK38,
STMN2, STOM, STON2, STOX2, STRA6, STRIP2, STT3B, STUB1, STX16-NPEPL1, STX17, STX2, STX5, STX7, STXBP1, STXBP3, STXBP5, SUCLA2, SUCLG1, SUCLG2, SUCO, SUDS3, SUFU, SULF1, SULF2, SULT4A1,
SUN2, SUOX, SUPT20H, SUPT3H, SUPT4H1, SUPT5H, SUPT7L, SUPV3L1, SUSD6, SV2A, SV2B, SVIL, SYAP1, SYBU, SYCE2, SYF2, SYN2, SYNCRIP, SYNDIG1, SYNE1, SYNE2, SYNGAP1, SYNPO2L, SYPL1, SYT11,
SYT12, SYT9, SYTL2, SZRD1, SZT2, TAB3, TADA2A, TADA2B, TADA3, TAF1, TAF15, TAF2, TAF4, TAF5L, TAF9B, TAFA3, TAL1, TANC1, TANC2, TAOK2, TAOK3, TAP1, TAPBPL, TARBP1, TASOR,
TATDN2, TBC1D10A, TBC1D13, TBC1D19, TBC1D22A, TBC1D23, TBC1D30, TBC1D5, TBC1D8B, TBC1D9, TBCD, TBCK, TBL2, TBXAS1, TC2N, TCAF1, TCEANC, TCF25, TCF7L2, TCHHL1, TCN2, TCP1, TCTN1, TEAD4, TENM1,
TENM3, TENT5C, TERF1, TERF2, TESK1, TET3, TEX261, TEX264, TFB1M, TFPI2, TFPT, TFRC, TG, TGFB2, TGFBR1, TGFBR3, TGFBRAP1, TGM2, THAP11, THBD, THOC1, THOC2, THOC7, THRB, THSD7A,
THUMPD3, THY1, TIA1, TIAL1, TIMCC, TIMM50, TIPARP, TLCD3A, TLCD3B, TLE2, TLE4, TLK1, TLN1, TLR2, TLR4, TM2D3, TM4SF1, TM4SF18, TM4SF20, TM6SF1, TM7SF3, TM9SF2, TM9SF4, TMA7, TMBIM1,
TMBIM4, TMC7, TMCC1, TMCC3, TMCO1, TMED3, TMED4, TMED8, TMEM106B, TMEM120B, TMEM127, TMEM131, TMEM135, TMEM144, TMEM154, TMEM165, TMEM167B, TMEM170A, TMEM175, TMEM182, TMEM184A, TMEM184B, TMEM184C, TMEM185A, TMEM191C,
TMEM192, TMEM209, TMEM214, TMEM229B, TMEM231, TMEM237, TMEM245, TMEM248, TMEM254, TMEM255A, TMEM259, TMEM260, TMEM263, TMEM268, TMEM278, TMEM33, TMEM37, TMEM38A, TMEM39A, TMEM41A, TMEM41B, TMEM43, TMEM63B, TMEM67, TMEM68,
TMEM70, TMEM87A, TMEM98, TMOD3, TMOD4, TMPRSS11D, TMTC1, TMTC2, TMTC3, TMUB1, TMX1, TMX3, TMX4, TNFAIP3, TNFRSF11A, TNFRSF12A, TNFSF12, TNIP1, TNKS2, TNMD, TNPO1, TNPO2, TNPO3, TNRC18, TNRC6A,
TNRC6B, TNRC6C, TNS1, TNS3, TOM1L1, TOMM20, TOMM22, TOMM34, TOMM7, TOP1, TOP2A, TOP2B, TOR1AIP1, TOR3A, TOX3, TOX4, TP23, TP53BP1, TP53INP1, TPBG, TPD52, TPP2, TPPP, TPPP3, TPR,
TPRA1, TRA2A, TRA2B, TRADD, TRAF1, TRAF3IP2, TRAK2, TRAM1, TRAM2, TRANK1, TRAPPC4, TRAPPC8, TRAPPC9, TRARG1, TRDMT1, TREM1, TRERF1, TRIAP1, TRIM23, TRIM33, TRIM39, TRIM44, TRIM47, TRIM66, TRIM8,
TRIM9, TRIP11, TRMT10A, TRMT112, TRMT2A, TRMT6, TRPC1, TRPC4, TRPC4AP, TRPM1, TRPM3, TRPM7, TRPS1, TRRAP, TRUB1, TSC1, TSC22D2, TSEN15, TSHZ1, TSKU, TSLIG3A, TSN, TSPAN1, TSPAN11, TSPAN14,
TSPAN7, TSPAN9, TSPYL2, TTC1, TTC13, TTC14, TTC22, TTC28, TTC3, TTC31, TTC33, TTC39A, TTC39B, TTC39C, TTC7B, TTC9, TTC9C, TTLL1, TTLL10, TTLL3, TTLL5, TTPAL, TTYH2, TTYH3, TUB,
TUBA8, TUBB1, TUBB4A, TULP4, TUSC3, TUT7, TWF1, TWF2, TWSG1, TXLNB, TXN, TXN2, TXNDC11, TXNDC12, TXNDC5, TXNL1, TXNRD1, TYROBP, TYSND1, U2AF1L4, U2SURP, UACA, UAP1, UBALD1, UBALD2,
UBD, UBE2A, UBE2D4, UBE2H, UBE2J1, UBE2K, UBE2N, UBE2Q1, UBE2W, UBE2Z, UBE3B, UBE3C, UBE4A, UBE4B, UBFD1, UBL7, UBLCP1, UBP1, UBR1, UBR2, UBR3, UBTD2, UBXN1, UBXN2B, UBXN4,
UBXN7, UCHL1, UCHL3, UCHL5, UFD1, UFL1, UGCG, UGDH, UGGT1, UGP2, UHMK1, UHRF2, ULK1, UMPS, UNC119, UNC45B, UNC5B, UNC80, UNK, UPF3B, UQCC2, UQCR10, UQCRC1, UQCRFS1, UROS,
USF1, USF3, USO1, USP12, USP15, USP2, USP25, USP3, USP30, USP32, USP34, USP35, USP37, USP4, USP40, USP45, USP8, UST, UTP11, UTP23, UTP4, UTS2, UXS1, VAC14, VAMP2,
VAMP3, VAMP4, VAMP7, VAPA, VASH1, VAX1, VBP1, VCAM1, VDAC2, VEGFA, VEZT, VGLL3, VHL, VIL1, VIPR1, VIRMA, VLDLR, VMA12, VMA21, VMP1, VPS13B, VPS13D, VPS26A, VPS35, VPS35L,
VPS36, VPS37A, VPS39, VPS41, VPS4A, VPS4B, VPS53, VPS72, VSIG10, VSIR, VSNL1, VSTM2A, VTA1, VTI1A, VTN, VWA5B2, VWF, WAC, WAPL, WARS1, WASF2, WASHC4, WASL, WBP1, WBP11,
WDFY3, WDR13, WDR19, WDR20, WDR31, WDR43, WDR47, WDR48, WDR55, WDR59, WDR7, WDR70, WDR86, WDTC1, WFDC2, WHR1, WIPF1, WIPF2, WNK1, WNK2, WNK3, WNT10B, WNT2B, WNT9B, WRN,
WSB2, WSCD1, WT1, WTAP, WWC1, WWOX, WWP1, WWP2, WWTR1, XBP1, XIAP, XK, XKR6, XPC, XPNPEP1, XPNPEP3, XPO1, XPO6, XPO7, XPOT, XPR1, XRN1, XYLT1, YAP1, YBX1,
YIPF1, YIPF2, YPEL1, ZBP1, ZBTB10, ZBTB11, ZBTB16, ZBTB22, ZBTB38, ZBTB39, ZBTB41, ZBTB43, ZBTB44, ZBTB47, ZBTB6, ZBTB7A, ZBTB7C, ZC3H13, ZC3H14, ZC3H15, ZC3H6, ZC3H7A, ZC3HAV1, ZCCHC14, ZCCHC17,
ZCCHC2, ZCCHC24, ZCCHC7, ZDHHC14, ZDHHC16, ZDHHC17, ZDHHC2, ZDHHC20, ZDHHC3, ZDHHC6, ZDHHC9, ZEB2, ZER1, ZFAND2B, ZFAND3, ZFAND5, ZFC3H1, ZFHX3, ZFHX4, ZFP14, ZFP36L2, ZFP64, ZFPM2, ZFYVE1, ZFYVE21,
ZFYVE9, ZGPAT, ZHX1, ZIC1, ZKSCAN1, ZKSCAN8, ZMAT2, ZMIZ1, ZMIZ2, ZMYM2, ZMYM3, ZMYM4, ZMYND11, ZMYND8, ZNF106, ZNF134, ZNF142, ZNF148, ZNF217, ZNF239, ZNF24, ZNF280B, ZNF280C, ZNF292, ZNF318,
ZNF329, ZNF362, ZNF365, ZNF384, ZNF385A, ZNF385B, ZNF385D, ZNF398, ZNF423, ZNF436, ZNF445, ZNF462, ZNF507, ZNF511, ZNF512, ZNF516, ZNF518B, ZNF521, ZNF536, ZNF565, ZNF606, ZNF609, ZNF618, ZNF644, ZNF664,
ZNF689, ZNF70, ZNF703, ZNF706, ZNF792, ZNF800, ZNF827, ZNF862, ZNRF3, ZRANB1, ZRANB2, ZSCAN26, ZSCAN29, ZXDC, ZYG11B, ZYX, ZZEF1, ZZZ3

Genes annotated directly: confidence 2, Array (847):
CXCL12, YWHAQ, NIBAN1, EIF5A, B4GALT1, HUWE1, ATP2A1, TXNDC15, RRAGA, LOC100517166, SORBS2, HSP90AB1, MED13, OAS2, PPP1CB, ITM2C, MED28, ACTA1, TRAPPC6B, ZFP36L1, ANPEP, ANOS1-2, PLPP1, DBNDD2, SYPL2,
CACUL1, ANG, TET1, FLT1, DAD1, ATP1A3, BAG6, GGN, NDUFB8, DCTN4, WSB1, DHRS3, LOC100624648, VKORC1, LOC100127131, ICA1L, DDR2, S100A11, COL12A1, RDH5, LDB3, ZBTB20, ALG11, PCBP1, KLHL24,
USP24, PRIMA1, CRYAB, LYST, MAOA, HIF1A, DAZAP2, HNRNPUL1, BSG, UBR4, KANK4, THBS2, SLC7A2, HNRNPK, SLC35F1, COPA, KRT5, CCN3, EMP2, SMAD4, I3LBH4_PIG, BCL7C, MBNL1, HMBOX1, USP9X,
UTRN, SEMA3C, EIF3L, RPL36AL, PRDX1, EIF4H, EMC4, UBL5, GSTA4, BACE2, TET2, EFEMP1, RAB10, AIMP1, MIR574, KMT2A, RPL12, MLEC, JOSD1, RPS6, ABCC9, CCNI, NRP1, CDC73, ATXN1,
MICU2, SCD5, HIPK1, PSMB4, AEBP1, NDUFA12, PICALM, SF3B1, EIF1, PPARGC1A, MYL12A, PDC, EBF1, ANK2, SURF4, GNAI2, LCLAT1, HBB, SDCBP, PLD3, ACTR2, PCSK6, DYNLL2, BBX, GLT8D1,
CDK4, SLC6A8, AKAP13, ANKRD9, PTMA, OXA1L, PDIA3, KMT2E, TNC, PRRX1, CLEC18, ACTN4, RPS5, EIF3H, ABCB7, RPS12, MORF4L1, VPS28, CD164, EPB41L4B, NRAS, PGRMC2, EIF6, SCARB1, SIK3,
NUDT3, EPS15, DYNLL1, TMEFF2, TTBK1, CNIH4, NTRK2, ADNP, ARFGAP3, NR2F2, FERMT2, LARP1, CSNK2A1, CCNT2, GLTP, SLC25A35, MYH11, S100A12, SLA-DQA, HNRNPL, ENPP2, PARM1, TBL1XR1, RAD23B, SLC29A1,
FRMD6, ZAR1, FXYD7, PGAM2, YEATS2, DPYSL2, ARHGAP35, DCAF7, HNRNPA1, KDR, NUCKS1, FZD4, RPN1, INO80D, ALG10, YBX3, TGFBR2, PDCD6IP, ARL6IP5, ARRB2, MAP1B, LIMA1, BIRC6, GNB5, SGCE,
IGBP1, GBA1, SF3A1, ATF4, HIP1, SMIM11, DEGS1, TENT5A, LAMC1, IGF1, PHF20L1, ARVCF, WASHC5, RRBP1, TSC22D1, ACY1, TLR3, HTRA1, TM9SF3, PRRC2C, NFE2L2, GPCPD1, HSP90B1, PPT2, LGMN,
DTNB, GATAD2B, DCN, AGL, CALM1, ARHGAP5, LOC100154071, UBA3, EPB41L2, ZNF207, TACC1, CASQ1, TP53INP2, EIF2A, LOC100739719, PPP1CC, ZBTB17, CCSER2, ABHD16A, IL6ST, ssc-miR-181d-5p, MORF4L2, TXNIP, OGN, MAPK1,
CDC45, ABI3BP, MAPK1IP1L, CTSB, BNIP3L, ADIPOR2, COL8A1, COL6A2, VAPB, AGER, VCL, SLC7A8, RNASE1, CDS2, LAPTM4A, SLC38A2, MGA, POLR2F, QKI, CFH, UBAP2, PSMB6, PABPC1, USP7, F11R,
MAX, SRRM2, C5orf51, ACTG1, ssc-miR-202-5p, ND4L, ATP2B1, ACOX1, CSDE1, RNF4, LOC102164863, NR1D1, COPG1, PRCP, LOC100514909, LTBP1, PIAS1, YWHAZ, AKR1A1, NPTN, PPP3CB, RPL34, NDUFS4, PLEKHB1, DAPL1,
RPL5, TNFRSF1B, DTNA, TAGLN, MGP, ADAMTSL3, DPY30, TAOK1, APLP2, SMARCA5, MBNL2, CCN2, FYCO1, SEC31A, PPP1R12A, ARF1, TPM1, DYNLRB1, ARRDC4, SUZ12, RBM39, GOT2, TMEM141, MTCL2, GANAB,
CD9, SDC2, TUBA4A, PRRX2, NRAP, PPIA, KARS1, DLG1, PI4KA, GSK3B, TNKS, CCDC186, ANXA11, ARID2, RUBCN, WBP1L, LRP6, RPL6, TMED10, COL5A1, MAB21L3, NUDT4, SYNE4, THSD4, C1QTNF6,
SORT1, KLF12, YWHAH, SUMO2, TJP1, BCLAF1, FKBP1A, RHBDD2, EI24, SELENOF, PDHA1, FBLN1, ABLIM1, PPA1, NISCH, MSN, HMGN4, LHX2, LAPTM4B, DLG5, SLA-11, COX5A, NFIB, RGR, PNRC1,
DDIT3, PABPN1, SLA-6, VDAC3, FRY, RNF38, SLAIN2, NDUFV3, PGM5, NPPC, AHCYL2, TEAD1, ATP1B1, TF-2, BHLHE41, PNRC2, PRNP, GRN, SERPINH1, HECTD2, ATRX, SDHA, F1STV2_PIG, CLU, REEP3,
KY, NCOA6, PVALB, UBA1, PPP1R2, VSTM4, SRPX, RPS24, HSPA5, TMED2, MKLN1, TMEM47, B2M, ATP5F1B, JMJD1C, UBN2, SGK1, PPT1, UBAP2L, ACTN2, HLF, STT3A, CCNG1, FGFR2, CADM1,
HNRNPF, EIF4G3, AP3M1, EXOSC7, PBX2, RGS5, CNN3, GSC2, DDX6, CTSC, SLA-DRB1, DUSP1, LOC100621389-5, BAZ2B, PCK1, ABCG2A, F1S0K0_PIG, EIF5, ARL6IP6, SEL1L, RALGAPA1, UBB, TUT4, FCGRT, TRIOBP,
LOC100519675, CYBRD1, TEK, GTF2A2, UBE2L3, FLOT1, FOLR2, CD55, PCBP4, TCF4, MYO1D, CFLAR, FKBP10, MIR328, ABHD2, ATF7IP, IGFBP7, A0A5G2QKX6_PIG, ERP44, PPIE, DAB2, CPED1, PRKAR2A, CHP1, VAT1L,
GPM6B, SLC6A6, G3BP1, OBSL1, PCBP2, LOC102165761, PSENEN, LOC100515554, PPP2R1A, SLC3A2, ENO3, COX6A1, SLC31A1, SYNPO2, POPDC1, FBN1, SLC25A5, RPRD2, SNU13, MAPRE1, BIN1, MACF1, CCAR1, RPSA, LAMTOR5,
RFX7, TBX15, ATP6V0C, TUBG2, EIF4EBP2, RPS4X, FXYD6, COPZ2, MEF2D, LGALSL, MMP2, GLG1, HSD17B8, PLP2, CLINT1, IDH2, POLDIP3, RNF13, WLS, EIF3K, CDIPT, TSPAN3, UVRAG, LOC100158121-2, USP22,
PLCB4, SDC4, AMOTL1, PAK2, ADGRA2, TMEM45A, GAB1, TPST1, LCN2, FUBP1, NBR1, PLXDC1, CAV1, FAIM2, NUDT7, MEF2A, TFG, PLTP, TAX1BP1, RPL19, NDUFV2, CADM2, RELN, BMP4, RPS9,
WDR82, UQCRC2, EWSR1, FNDC3B, PLS3, SMYD1, LDHB, RAB5A, PGM1, RDX, GNA13, ADGRE5, KRTCAP2, NICN1, TYRP1, A0A287BDP1_PIG, SYNJ2BP, ANKRD17, ODF2, RALGAPB, DYNLT1, JTB, TPCN1, PXK, FOXO3,
ADD3, TUBB, OLA1, CYTL1, PCDH9, STIM1, OGA, HSPB6, STAU2, CAPN2, BMPR2, EPAS1, ATG4A, ACO2, ARL6IP1, NELFCD, PIK3C3, BNIP3, TAGLN2, CRIM1, CNGB1, SELENOP, EPHX1, CEBPZ, DDX17,
GET4, RBMX, FYN, PMEL, MPZL1, LENG8, PBX1, GALNT10, DYRK1A, ATAT1, CLDND1, ZNF652, EXOC2, AIDA, KIDINS220, PPIB, ESD, XIRP2, ERCC3, SLC40A1, CDC42, SLK, PRRC2A, LOC100624650, VEZF1,
GABARAP, ATP5IF1, SON, OTUD5, EXOC1, MSL3, TRAK1, SLC22A17, CLEC19A, CITED2, LRRC28, ISG12(A), FEM1B, EEF1B2, ENPP1, CTNNB1, YIPF3, C1QB, MYL9, KCNJ13, ssc-miR-499-5p, LPCAT3, MCOLN2, COX7A1, CSTB,
MAL2, ETV6, HLA-DRA, ECM1, MRPL17, MYOF, EXOC4, ATP11B, SLC4A4, RTN3, THRAP3, FRYL, YWHAG, FHIP2A, FRS2, PTP4A1, MMADHC, SYT1, SYNGR1, PLPP3, LGALS9, TPI1, TMSB10, ELOVL5, LGALS8,
PTDSS1, LY6G5B, HACD2, HACD3, BZW1, GHITM, H3-3A, COL3A1, RPL8, SPARCL1, ATP1A1, SLA-DMA, TRIP12, PPP4R3B, SRI, CD47, FBXO21, FOXN3, NUFIP2, CLDN11, ATXN2, FMO1, SAG, PCMTD1, OMD,
RASSF2, RPL4, NID1, PKIG, COL14A1, ATF6B, ACTR10, RB1CC1, SLA-2, IGF1R, ARPC2, SRF, MID1, BGN, PRPF8, NACA, CCN1, TIMP2, CCND2, STRADB, SAT1, CCDC25, PIK3R1, VCP, PDE4D,
IRAG1, GYS1, RPE65, SMOC1, SLC35G1, OPTC, CBFA2T2, PPP3CA, ARHGEF9, PTPRS, ATP6V0E1, RNF10, NME1, SLC25A4, TIMP1, NFE2L1, ssc-miR-150, STRN, LOC100152536, ACTR1A, CHRDL1, SCARB2, CAPZB, FBXL20, CNMD,
THBS1, ID2, NCOA1, ENO1, PI16, IDS, LOC494564, NEB, EXT1, TMSB4X, SPCS2, SERPINF1, CST3, LAMA2-2, DDR1, PRKAB2, SPP1, STAT3, PHYH, ATP5MC2, YPEL5, SRPRA, SERINC1, LIX1L, GPX4,
A0A286ZUD7_PIG, EYA1, PRDM2, TAB2, GOSR1, BRAF, NEO1, HSP90AA1, NF1, FBXO32, SOD1, GLUL, PPM1B, CTSH, GOLIM4, GOLGA7, BHLHE40, R3HDM2, SLC25A3, VPS29, RAB7A, VCAN, FOXK2, NSD3, DDOST,
PNISR, ATF6, OTX2, TRDN, PIK3C2A, CYB5B, KLF5, ARCN1, FTL, PFN2, IMPG1, VSIG4, ANTXR1, TSC22D3, SETBP1, MAPRE2, CYFIP2, KIT, SLC2A3, LOC100515166, MDH1, PSAP, PTPN13, KIRREL1, KIFBP,
PHIP, PCOLCE, CAP1, SCARA5, TNNC2, TMEM9B, DKK2, MEAF6, THRA, A0A287AG00_PIG, NOTCH2, TSPYL1, ASIC1, SEMA5A, BRD2, PERP, MAGED1, INPP5K, POU2F1, AGFG1, CAPN6, MED13L

Genes annotated directly: confidence 3, Array (65):
FMOD, ND4, ACTB, IGFBP5, APP, COL6A1, ATP8, CYTB, RPS3, TPM2, ND2, APOD, GAPDH, TMBIM6, GJA1, SFRP2, SDHB, HSPA8, TTR, LAMP2, COL1A2, PKM, SPARC, ANGPTL7, GNAS,
ATP6, SSR2, EEF1A1, ND5, IGF2, MDH2, RHO, VIM, ACTC1, YWHAB, MYL1, ND3, FHL1, PRELP, ATP5MC1, COX2, TMEM59, PGK1, COL6A3, MYH1, ANXA2, COX3, ssc-miR-10a-5p, ITM2B, LOC100737768,
DDX39B, NFAT5, TIMP3, GPI, LUM, A2M, COX1, FN1, CKM, DCT, ND1, MUC13, ACTA2, CFL1, JAK1

Term: retina
The sensory membrane that lines the eye, is composed of several layers including one containing the rods and cones, and functions as the immediate instrument of vision by receiving the image formed by the lens and converting it into chemical and nervous signals which reach the brain by way of the optic nerve.
Identifier: BTO:0001175
Parent terms: part of eye
